AGAT deficiency
Xenopus tropicalis, Alliance of Genome Resources disease annotations

An amino acid metabolic disorder that has material basis in a mutation in the GATM gene resulting in deficiency of arginine:glycine amidinotransferase which then limits creatine synthesis.

Identifier: DOID:0050712
Synonyms: arginine:glycine amidinotransferase deficiency; CCDS3; cerebral creatine deficiency syndrome 3; creatine deficiency syndrome due to AGAT deficiency; GATM deficiency; L-Arginine:Glycine Aminidotransferase Deficiency
Parent terms: is a autosomal recessive disease; is a cerebral creatine deficiency syndrome; is a intellectual disability; is a Developmental Disabilities; is a speech disorder
Evidence codes: IEA electronic annotation

Associated genes (1):
- gatm (glycine amidinotransferase (L-arginine:glycine amidinotransferase)): implicated via orthology, IEA based on GATM (Hsa)
